Organism: Homo sapiens
Source: KEA3, BioGRID 2021 library
Content: binding partners from BioGRID

Interacting proteins (13):
HSP90AA1, MDFI, PPIE, CALCOCO2, TOP3B, TRIM25, HNRNPH2, RBPMS, PRPF31, TIA1, ESRRG, WIPF1, CHERP

Kinase: FASTK (Fas activated serine/threonine kinase)
